Organism: Homo sapiens
Source: Harmonizome dataset Pathway Commons Protein-Protein Interactions
Set type: interacting protein
Association: protein-protein associations from low-throughput or high-throughput protein-protein interaction data
Measurement: association by data aggregation

Genes (543):
ABL1, ABRAXAS1, ACACA, ACTG1, ADNP, AHR, AKT1, ALDH1A1, ALDH9A1, ANKRD26, ANKRD28, ANKRD44, ANTXR1, AP2A1, APEX1, APLP2, AR, ARID1A, ARID2, ARNT, ASH2L, ATF1, ATM, ATP1B1, ATP1B3,
ATR, ATRIP, AURKA, AURKB, AURKC, BABAM1, BABAM2, BACH1, BAP1, BARD1, BCL2, BECN1, BLM, BORA, BRAP, BRAT1, BRCA2, BRCC3, BRD7, BRIP1, BTAF1, CABIN1, CABYR, CAPZB, CASP3,
CASP9, CCNA1, CCNA2, CCNB1, CCND1, CCNE1, CCNH, CDK1, CDK16, CDK2, CDK4, CDK5, CDK7, CDK8, CDK9, CDKN2A, CDKN2AIP, CDKN2D, CEP350, CEP43, CETN1, CHEK1, CHEK2, CHRAC1, CKAP5,
CLOCK, CLSPN, CNRIP1, CNTLN, CNTN4, COL1A1, COMMD1, COPE, CREB1, CREBBP, CRIPAK, CRYZL1, CSNK2A1, CSNK2B, CSTF1, CSTF2, CTBP1, CTCF, CTCFL, CTNNB1, CUBN, DALRD3, DAZAP1, DBF4, DCLRE1C,
DCN, DDX24, DDX39B, DDX5, DEK, DHX9, DMAP1, DNAJA1, DNAJA3, DNAJB1, DNHD1, DNTTIP1, DRG1, DYNC1H1, DYNLT2B, E2F1, E2F4, EED, EHMT1, EHMT2, EIF3B, EIF4A2, EIF4G1, EIF5B, ELK1,
ELK4, EMD, ENO1, EP300, ERCC6, ERO1B, ESR1, ESRRA, ETS1, ETV5, EZH2, EZR, FANCA, FANCC, FANCD2, FANCE, FANCF, FANCG, FANCI, FANCL, FBXO44, FBXO5, FHL2, FLI1, FLII,
FLNA, FOXO3, GATA3, GFI1B, GGN, GINS2, GPN1, GPN3, GTF2E1, GTF2F1, GTF2H4, GTF2I, GTF3C4, H2AC20, H2AC4, H2AX, H2BC1, H2BC11, H2BC12, H2BC12L, H2BC13, H2BC14, H2BC15, H2BC17, H2BC21,
H2BC26, H2BC3, H2BC5, H2BC7, H2BC9, H3-4, H3C15, H4C6, HDAC1, HDAC2, HECTD3, HERC2, HIBADH, HIF1A, HIVEP1, HLTF, HMGB1, HMGB2, HMGB3, HMMR, HNF4A, HNRNPA1, HNRNPA2B1, HNRNPC, HNRNPD,
HPF1, HSP90AA1, HSPA14, HSPA8, HSPD1, HUWE1, IFI16, IMPDH2, INO80E, INPP1, ITIH5, ITPRID2, JAK1, JAK2, JUN, JUNB, JUND, JUP, KAT2A, KDM1A, KIF1B, KPNA1, KPNA2, KPNA6, LCMT1,
LDB1, LDB2, LDHC, LMNA, LMO4, LONRF1, MACROH2A1, MAN2C1, MAP3K1, MAP3K3, MAP4K4, MAPK1, MAPK3, MAPKAP1, MATK, MBD2, MCM2, MDC1, MDM2, MED1, MED13, MED17, MED21, MED23, MED24,
MIDEAS, MLH1, MNAT1, MORF4L1, MRE11, MRM2, MRPL36, MSH2, MSH3, MSH6, MSN, MTA2, MTA3, MTCL3, MTOR, MYC, MYL12A, MYZAP, NAP1L1, NAV3, NBN, NCK1, NCOA2, NCOA3, NELFB,
NFATC2, NFE2L2, NFIA, NFIC, NFKB1, NFYA, NGEF, NINL, NKAPL, NMI, NPC2, NPM1, NR2F1, NR2F2, NR2F6, NUFIP1, NUP153, ODF2, OLA1, ORC2, ORC3, PABPC1, PALB2, PARP1, PARP2,
PAX2, PCBP2, PCLAF, PCNA, PEG3, PEX5, PGR, PHB2, PHF12, PIAS1, PIAS4, PIK3R1, PILRB, PISD, PKNOX1, PLK1, PMS2, POLE2, POLH, POLR1A, POLR2A, POLR2B, POLR2C, POLR2D, POLR2E,
POLR2F, POLR2G, POLR2H, POLR2I, POLR2J, POLR2K, POLR2L, POMGNT1, POU2F1, PPHLN1, PPP1CA, PPP1CB, PPP1CC, PPP1R18, PPP1R3A, PPP1R9B, PPP2CA, PPP2R5C, PPP6C, PPP6R1, PPP6R3, PRDM16, PREP, PRKDC, PRMT1,
PRPF19, PRR5, PSAP, PSMA6, PSMG1, RACK1, RAD18, RAD21, RAD23B, RAD50, RAD51, RAD51C, RAN, RANBP9, RB1, RBBP4, RBBP7, RBBP8, RBL1, RBL2, RBX1, RCC1L, RCOR1, RDX, REC8,
RECQL5, RELA, REV1, RFC1, RFC2, RICTOR, RNF216, RNF8, RNGTT, RPA1, RPAP2, RPAP3, RPGRIP1, RPL31, RPRD1A, RPRD1B, RPS27A, RPSA, RTKN2, RUVBL1, RWDD4, S100A8, SAP130, SDK2, SEM1,
SF3B1, SF3B3, SH2B1, SIN3A, SIN3B, SKP1, SKP2, SMAD2, SMAD3, SMAD4, SMARCA1, SMARCA2, SMARCA4, SMARCA5, SMARCB1, SMARCC1, SMARCC2, SMARCD1, SMARCD2, SMARCE1, SMC1A, SMC1B, SMC3, SNRNP200, SNX3,
SNX6, SOX30, SP1, SP3, SPATA4, SRC, SRSF1, STAG1, STAG2, STAG3, STAT1, STAT3, STAT5A, STRN, SUMO1, SUMO2, SUMO3, SUPT16H, SUPT3H, SUPT6H, SUZ12, SYCP2, SYCP3, SYNCRIP, TACC1,
TADA3, TAF1, TAF10, TAF9, TARDBP, TARS1, TATDN2, TERF1, TERF2, TERF2IP, TEX101, TEX15, TFAP2A, TFAP2C, TFAP4, TFCP2, TFCP2L1, THOC3, THYN1, TOP2A, TOPBP1, TP53, TP53BP1, TP63, TP73,
TPM1, TPM3, TPTE2, TPX2, TRIM24, TRIM46, TRIM74, TRRAP, TSEN54, TTF2, TUBA4A, TUBB, TUBG1, TULP2, UBB, UBC, UBE2D1, UBE2D2, UBE2D3, UBE2E1, UBE2E2, UBE2E3, UBE2I, UBE2J1, UBE2K,
UBE2L3, UBE2N, UBE2T, UBE2W, UBE3A, UBP1, UBXN1, UHRF2, UIMC1, USF2, USH2A, USP2, USP7, VCP, VDR, VRK1, VSIG8, WDR48, WDR6, WIZ, WNT2B, WRN, XIAP, XRCC1, XRCC4,
XRCC5, XRCC6, YBX1, YEATS2, YWHAZ, YY1, ZBTB14, ZBTB7A, ZBTB7B, ZCCHC8, ZDHHC5, ZHX3, ZNF280D, ZNF335, ZNF350, ZNF462, ZSCAN21, ZZZ3

Set: BRCA1
breast cancer 1, early onset. This gene encodes a nuclear phosphoprotein that plays a role in maintaining genomic stability, and it also acts as a tumor suppressor. The encoded protein combines with other tumor suppressors, DNA damage sensors, and signal transducers to form a large multi-subunit protein complex known as the BRCA1-associated genome surveillance complex (BASC). This gene product associates with RNA polymerase II, and through the C-terminal domain, also interacts with histone deacetylase complexes. This protein thus plays a role in transcription, DNA repair of double-stranded breaks, and recombination. Mutations in this gene are responsible for approximately 40% of inherited breast cancers and more than 80% of inherited breast and ovarian cancers. Alternative splicing plays a role in modulating the subcellular localization and physiological function of this gene. Many alternatively spliced transcript variants, some of which are disease-associated mutations, have been described for this gene, but the full-length natures of only some of these variants has been described. A related pseudogene, which is also located on chromosome 17, has been identified. [provided by RefSeq, May 2009] (NCBI Entrez Gene Database, 672)
Link: http://www.ncbi.nlm.nih.gov/gene/672
